# Systemic Mastocytosis

Organism: Homo sapiens
Source: miEAA, HMDD precursor

microRNAs (3):
hsa-mir-142, hsa-mir-381, hsa-mir-539
